# CAAX-protein geranylgeranyltransferase complex

Organism: Gallus gallus
Source: Gene Ontology annotations
Aspect: cellular component
Evidence codes: IBA biological aspect of ancestor; IEA electronic annotation

A heterodimeric enzyme, composed of an alpha and a beta subunit. Participates in the post-translational C-terminal modification of several small GTPases, allowing their targeting to the membrane.

Genes annotated directly (2):
- PGGT1B (protein geranylgeranyltransferase type I subunit beta): part of, IEA; IBA
- FNTA (farnesyltransferase, CAAX box, alpha): part of, IBA; IEA

Identifier: GO:0005953
Parent terms: is a intracellular protein-containing complex; is a transferase complex
